Organism: Homo sapiens
Source: Alliance of Genome Resources disease annotations
Evidence codes: IAGP association of genotype and phenotype

Associated genes (1):
- MIR140 (microRNA 140): implicated, IAGP

Disease: spondyloepiphyseal dysplasia Nishimura type
A spondyloepiphyseal dysplasia characterized by disproportionate short stature with short limbs, small hands and feet, midface hypoplasia with a small nose, mild spondylar dysplasia, delayed epiphyseal ossification of the hip and knee, and severe brachydactyly with cone-shaped phalangeal epiphyses that has material basis in heterozygous gain-of-function mutation in the MIR140 gene on chromosome 16q22.1.
Identifier: DOID:0112288
Synonyms: SEDN; SPONDYLOEPIPHYSEAL DYSPLASIA MIR140 TYPE NISHIMURA
Parent terms: is a autosomal dominant disease; is a spondyloepiphyseal dysplasia
